microcephalic osteodysplastic primordial dwarfism type I
Homo sapiens, Rat Genome Database disease ontology annotations

An osteochondrodysplasia that is a form of microcephalic osteodysplastic primordial dwarfism that is characterized by dwarfism, microcephaly, mental retardation, brain malformations, and ocular, auditory sensory deficits and that has material basis in homozygous or compound heterozygous mutation in the RNU4ATAC gene, encoding a small nuclear RNA component of the U12-dependent spliceosome, on chromosome 2q14.2.

Identifier: DOID:0060608
Synonyms: brachymelic primordial dwarfism; cephaloskeletal dysplasia; low-birth-weight dwarfism with skeletal dysplasia; microcephalic osteodysplastic primordial dwarfism type 1; MOPD 1; MOPD1
Parent terms: is a autosomal recessive disease; is a Microcephalic Osteodysplastic Primordial Dwarfism
Evidence codes: EXP inferred from experiment; IAGP association of genotype and phenotype

Genes annotated directly (3):
- MYH7 (myosin heavy chain 7): IAGP from ClinVar PMID:22958901
- RNU4ATAC (RNA, U4atac small nuclear): EXP from CTD PMID:26522830; IAGP from OMIM; IAGP from ClinVar PMID:21474760
- RYR2 (ryanodine receptor 2): IAGP from ClinVar PMID:25741868
